SNU738
Homo sapiens, Harmonizome dataset DepMap CRISPR Gene Dependency

cell line derived from central_nervous_system (Cancer Cell Line Encyclopedia)

Link: https://depmap.org/portal/cell_line/ACH-000807
Set type: cell line
Association: gene-cell line associations by sensitivity of cell line to gene knockdown
Measurement: relative cell proliferation

Genes (365):
IGFL1, CEACAM19, SCGB2B2, IGFL3, FOXA3, APOC4, ZNF570, ZNF180, APOC2, PGLYRP1, CEACAM16, CCDC61, CBLC, ZNF600, CEACAM8, LRRC2, FOSB, PVR, IGFL2, ETV2, GSG1L, PPP1R13L, RTN2, NECTIN2, EPAS1,
IGSF23, ZNF229, ZNF599, GIPR, BCL3, MYPOP, PSG6, C1QC, BCAM, PSG9, GARRE1, DNAH6, LCE1D, NOVA2, SSX7, GPR4, ALS2CL, GGT6, LAMA2, ZBTB32, EML2, SMTNL2, RAB2B, MYH11, HERC2,
APOC1, FSIP1, EML3, QPRT, FUS, CBLN3, METTL22, PTPRZ1, ZNF674, MX1, PRDM9, ZNF749, AASDH, KLC3, OTOA, FHL2, CKAP4, PSG4, IFNL1, NAT8, HCRTR1, CPQ, TBX6, CD53, RSPH6A,
RBM3, SPNS3, DOC2A, OR4K15, NHLH1, PLAAT3, SCMH1, AGBL2, CCHCR1, PRSS50, QPCTL, INKA2, RNF25, ITGAD, OR13C2, ZNF285, HABP2, ZCCHC17, NEK6, XYLT1, FOXI2, NUP37, GAN, HPS4, MARCHF10,
PSMD10, SLC6A6, TRIM21, TM4SF5, TCTN3, RTKN, UPK1A, RNASE4, ACTL9, TRIM22, TXLNB, CYB5D2, DNER, TRABD2A, PLPPR4, DENND2D, TRAPPC6A, PAK6, DNAI4, GATA3, SPATA31A1, GALNT18, GGCT, OR51I2, EXOC3L2,
FBXO10, DDX17, ANKRD18A, MTCH2, PSG8, ZNF793, VIL1, CDC42BPG, PHF24, RELB, SACK1D, KHDC3L, CATSPER2, REG3A, ACSM3, PROKR2, ZKSCAN2, MRC2, MYO5C, OSER1, GOSR1, CRTC3, TFCP2, SFTPA2, HOMER1,
PSG11, ZNF222, FIGLA, WDR54, ZGPAT, ZNF436, LRRC8B, NBPF3, KHDRBS2, TTC31, SLC30A7, SPATC1, TRPV4, PPP1CC, CFAP144, ZDHHC8, KY, PIN4, PLA2G4B, EN1, TAOK2, OR52H1, FAM20A, LRCH4, KIF24,
KPNA1, SPATA6, PLA2G2E, RIGI, OTOP3, CKM, S100Z, TESC, IL13RA2, LRGUK, SKAP1, SLC16A14, CD5, ACSF2, HAX1, NUAK1, EID2B, SLFNL1, LOC105375355, MS4A4A, GFAP, SLC44A3, OR6S1, COL9A1, TMIE,
C2orf78, IHO1, GPR6, TMEM14B, CHRM2, MUCL3, PSME1, OR13F1, GMFG, TSC22D3, OR6B2, MPP3, CCL27, BBOX1, NODAL, CEBPD, SLC16A7, SPOCD1, DUS3L, PLCB2, NPHP1, CCL20, OR1M1, ZG16, DTX2,
RCAN3, GREM1, EEF1A2, SLC22A9, MAPRE1, FBXW12, HSPA13, TEAD1, DPPA2, SLTM, REG3G, OR5A1, AJUBA, DLL3, DCPS, FAM110D, WDR47, CLDN4, ZNF208, TMC1, CACNG1, PRR22, SH2B1, DACH2, ZNF138,
OR11H6, ABCC5, TNFRSF1B, CCNE1, VASP, OLFM3, CAMSAP2, PRRT4, PPP1R37, CHP1, NANOS2, ZNF233, MS4A15, PPM1N, MKNK1, SHLD1, ZNF28, DMXL2, BFAR, DBNL, ZNF880, PSMF1, COMT, CYP19A1, IL25,
SLC22A16, LZTS2, BIN2, H1-7, SRPX2, NEMF, PNRC2, BARHL2, EPHA8, MYOM3, OR4D9, RAB40A, USP16, GRIN2C, PLEK, BLOC1S3, TGM4, UBE2L6, TUBB4A, DCLK3, OPA3, PCDHGA2, IL6R, TSPYL6, CDYL,
PPP1R26, CA5A, MNMIP1, CWH43, ACACA, DEAF1, RNF144B, HORMAD1, PLEKHG2, SNX29, GFUS, PPIP5K2, NCKIPSD, SCNN1B, MS4A3, DNPEP, ARMC5, SLC15A2, TRIP13, PCDHGA5, ESPNL, COL17A1, TAGAP, KLRC3, CGAS,
DYSF, DNAJC19, C8A, ACOX3, WDR5B, TMEM87B, FNDC5, ADAM11, ADGRE5, ATP2A1, KIAA0319, ZNF302, NR0B2, KCTD13, ERCC1, SAMD14, TRAF2, CNOT7, ZNF416, SLC22A17, ATG2A, UFSP2, CRHBP, MYO7B, MCM9,
ST3GAL3, COL19A1, MAGEA6, PPP6R3, FTMT, RPGRIP1, CALCRL, SPANXN5, SCGB2A1, ZNF652, ZNF214, NMNAT1, LATS2, FASN, GPBAR1
